Set: ADNP 35650610 ChIP-Seq mESC Mouse Stem Autism
Species: Mus musculus
Database: Enrichr library ChEA 2022
Study: PMID:35650610
Set type: target genes near binding peaks of a transcription factor in ChIP experiments
Resource: https://maayanlab.cloud/chea3/

Genes (458):
A4galt Aard Acap2 Actr2 Acvr1 Adcy10 Adgrf5 Adipoq Adk Agap1 Aifm2 Akap13 Akap6 Aldh1a2 Aldh1l1 Alg12 Alg13 Amfr Amz1 Ank2 Ank3 Ankrd13d Ankrd33 Ap1m1 Ap2a1
Aqp9 Arfgef2 Arhgef1 Arid1b Ark2c Arrb1 Arrdc5 As3mt Asgr1 Atl2 Atp6v0a1 Atrnl1 B4galt5 Baz1a Bcl2l11 Bcr Bdh1 Bicral Birc6 Bmp7 Borcs5 Bpgm Brd3 Btn1a1 Calcoco2
Calu Camta1 Capstert Carnmt1 Castor2 Casz1 Ccdc167 Ccdc40 Ccdc43 Ccdc6 Cd2ap Cd3d Cd8a Cdh4 Cdkl4 Cdyl Cenpv Cep350 Cerk Cfap43 Chd1l Chic2 Chrd Clasp2 Cln5
Cluh Cnn3 Cnnm2 Cog7 Col13a1 Col8a1 Cox20 Cox5b Cpn2 Cpsf3 Cpsf4l Cpsf7 Csnk2a1 Cpn1 Cyp17a1 Dcaf1 Ddhd1 Ddhd2 Degs2 Dipk1b Dlx2 Dmc1 Dnah2 Dnah8 Dnajc13
Dnmbp Dppa4 Dtnb Dusp10 Dusp3 Dync1li1 Edem1 Eed Eef1a1 Ehmt2 Eif2b5 Eif4a2 Eif5b Elfn1 Ell Elp3 Entpd1 Epn2 Epsti1 Etv2 Etv4 Exoc4 Fam13c Fam168a Fam181a
Fam43a Fbxo17 Fbxo28 Fbxo36 Fcho2 Ffar2 Fgd2 Flt1 Foxk1 Foxo1 Foxp4 Frmd6 Fry Galm Galr3 Gapdhs Gas2l1 Gatd1 Ggt6 Gins2 Glb1 Glo1 Gls2 Gmpr Gnpnat1
Got2 Gpbp1 Gpr22 Gpx1 Grhl2 Gsdmd Gsx1 Gtf2a1 Gtf2ird1 Gtf3a H2ac12 Hacl1 Hells Hemk2 Hes1 Hibadh Hnrnpll Homez Hoxa9 Hps6 Hspa8 Hspe1 Dap Ids Iho1
Impg2 Ing1 Inhbc Ints9 Irf8 Itga6 Itpr3 Ivns1abp Kat5 Kat6b Kcnb1 Kcnk1 Kcnk6 Kcnmb4 Kdg4 Kdm4c Kif13b Kif20b Kl Klf13 Klf8 Klhl25 Klhl32 Krt8 Krt81
L3mbtl2 Lamb1 Larp1 Lclat1 Lcor Lemd2 Lemd3 Lgals12 Lhfpl2 Lima1 Limk2 Litaf Lmbrd1 Lmf2 Lmnb1 Lmo7 Lpin2 Lrch1 Lrp1 Lsm11 Lyg1 Lyplal1 Fez1 Macf1 Mafb
Magohb Map4 Map4k3 Marf1 Mas1 Masp2 Mb21d2 Mbip Mdga1 Med19 Meioc Metrn Mettl16 Mkln1 Mkrn1 Mob4 Mog Mrpl48 Mrps24 Mrps31 Msrb3 Mtf2 Mtus2 Mybpc2 Myh13
Myo18b Nacc2 Ncf2 Ncor1 Ndufs4 Nefl Nrf1 Nfil3 Nhlrc3 Nhsl1 Niban1 Niban2 Nin Nit2 Nmnat2 Nosip Npl Nploc4 Npm3 Nr1h2 Nrarp Nrsn2 Nudt3 Nudt4 Numbl
Nusap1 Nxph3 Olfm2 Opa1 Osbpl10 Osr1 Oxr1 Pax2 Pde4a Pds5b Pgap2 Pgbd5 Ggt1 Phrf1 Pigl Pih1d1 Pim1 Pisd Pitpnc1 Pja2 Pknox2 Pla2g4e Plcxd1 Plec Plekhg5
Plxnb2 Pofut4 Polh Pou4f1 Ppfibp2 Ppia Ppil1 Ppp1r18 Ppp1r35 Ppp2r5c Prdm16 Prex1 Prickle1 Prss57 Psma1 Psmb1 Purb Qpct Rab11fip1 Rab12 Rab31 Rarg Rbm17 Rbmxl2 Rfc2
Rftn2 Rhpn2 Rnf111 Rnf138 Rnf168 Rnf19b Rnf2 Rpp21 Rps19bp1 Rps24 Rps6ka5 Rrp12 Rtp4 Rxfp2 Saxo6 Sdc1 Sec24d Setx Sfxn3 Sgsm3 Shf Shisa2 Slc1a5 Slc20a2 Slc25a40
Slc27a1 Slc29a2 Slc2a3 Slc35b4 Slc35g1 Slc44a2 Slc44a3 Slc47a1 Slc4a1ap Slc52a2 Slc5a11 Slc68a1 Slc7a7 Slco4a1 Slk Smap2 Smim40 Smu1 Smyd3 Snx14 Snx2 Snx4 Snx6 Spag9 Sparc
Spata13 Spen Spmip10 Spry2 Spsb4 Sptbn2 Sptssa Sqle Srprb Srsf7 Ssu72 St6galnac2 Stard13 Stim1 Stk25 Stn1 Stox1 Stx8 Sulf2 Surf1 Syde2 Syne3 Tab2 Taf1 Tax1bp1
Tbc1d23 Tbcd Tcf7l2 Tcim Tcp11 Tdrd5 Tecpr2 Tenm4 Tert Tex50 Tfap2a Tfcp2 Tiam1 Tlcd4 Tmem220 Tmem26 Tmem44 Tmprss6 Tnks2 Top1 Tor1a Tor1aip2 Tor3a Trappc9 Trim27
Trim36 Trim59 Triml1 Tspan33 Ubash3a Ubd Ube2h Ube2v2 Ufc1 Ugdh Uhrf2 Unc5cl Upf2 Uvrag Uxs1 Vegfa Vps8 Vrk2 Vstm5 Vti1a Wdr35 Wdr45b Wdr5 Wnk2 Wwtr1
Xpnpep1 Yif1b Zap70 Zbtb12 Zdhhc14 Zfp57 Zfp82 Zscan21
